miR-340-5p (seed UAUAAAG)
Homo sapiens, TargetScanHuman 8.0

Members: hsa-miR-340-5p UUAUAAAGCAAUGAGACUGAUU

Method: default predictions from seed matches in 3' UTRs; a lower score predicts stronger repression

Cumulative weighted context++ score -0.4 or lower (4):
CAPN10, LPP, PTS, ZNF292

Score from -0.4 to -0.2 (48):
ACTC1, AGAP2-AS1, APLN, ARG1, ATXN7L2, B2M, BTBD10, C5orf47, CCNG2, EDNRB, GNG13, H3-3A, HOXB2, HSD11B1, IGFBP3, IL4, KRR1, LEPROT, LTAP1, MAL, MAP3K2, MED28, NFE2L2, NT5C1B-RDH14, PLAAT3,
PNO1, POPDC3, PREX2, RANGRF, RGS4, RHOA, RNF7, RNH1, SAMD12, SGCE, SIVA1, SMIM15, SNX3, SNX6, SPCS1, SPRY3, SUMO2, TCF21, TOX2, TVP23B, UBE2D1, WNT11, ZFPM2

Score weaker than -0.2, or not scored (1338):
DLG1, ARHGEF6, FGD6, RPS6KB1, MEX3A, WDHD1, MBOAT2, RPS6KA5, DCUN1D5, KMT5A, GPR37, LRRC57, SLC43A1, ZNF514, MCMBP, RPP14, DIPK2A, MZT1, STT3A, OTC, CHD7, NFE2L3, BRMS1L, EMC8, SIAH2,
UNKL, SELENOT, PLEKHA3, OTUD7B, DNMBP, OCRL, SLC30A5, SYAP1, CSE1L, NOTUM, COQ10A, THG1L, RBM3, ATP2A1, FIGN, TOMM40, NETO2, LRRFIP2, TMEM26, HHIP, ZBTB11, SMAD7, CUL4A, USP47, SOX3,
LMO7, HAPLN1, RAD51L3-RFFL, PTP4A1, CLCN3, ZFYVE16, CREB1, MTDH, SATB1, CEP128, ZNF282, YES1, TSKU, MARCHF2, COG3, PHF21A, RGS7BP, PRKRA, ZNF592, REST, B3GALT1, SLITRK4, ESCO2, NSL1, ANKRD33B,
B3GALT6, IGSF10, SAR1B, NEK6, AMD1, H3-3B, PIAS2, IL10, ZNF24, FBXO46, TMEM44, SH3BP5, SDK2, CGRRF1, BANP, RBL2, CLDN11, LMTK2, RP11-770J1.4, GK, UBE2Z, YAF2, DDHD1, ARMCX3, SLC71A1,
NFATC3, ZNF598, VSNL1, FBXO21, OVOL1, SLC16A9, CD109, RNF125, TCF4, ALS2, NT5C1B, RASSF3, STOML3, MORC2, EIF3J, TNRC6C, DARS1, SELENOK, SLC17A5, FDX1, DHX35, VPS29, SGMS2, ERP44, CIBAR1,
NCOA1, ZC3H6, SUN1, GRHL2, CD47, MAD2L1, SMURF1, CCDC68, DIO2, XIAP, APPL1, TBX5, SCN2A, GUCY1B1, VCL, ZBTB34, PLEKHG5, ANKRD29, SEC62, FAM124B, ARL4D, RAB9A, NCBP3, DDR2, DNAJC15,
SAYSD1, LRP2BP, PPIP5K2, COBLL1, MAP3K1, RYBP, NPEPPS, DHH, GTF2E2, TENT4B, CXCL14, KLF7, TMOD3, SVIL, CYFIP1, PCGF3, ADGRL3, RMND5A, DDHD2, PLCL1, GPR15, USP15, MAN1A2, ST8SIA5, USP9X,
LANCL3, ADAMTS2, ATP7A, TUT4, SLC30A9, PLXDC2, ELP5, DUSP4, RAB33B, NABP1, CADM3, PDK4, ADAMTS5, RAP1A, ARHGAP35, C9orf40, DCTN5, PTPRB, SIX4, ACTRT3, FGF23, RBBP6, NOG, ARL5A, SFPQ,
TLX1, TRRAP, SIM1, KLHL15, SLC25A12, FSTL4, MYCL, FHIP2A, NR2C1, CYP26B1, SLC2A1, PAN2, BACE1, GLCE, EPAS1, TWF1, PPARGC1B, ACVR2B, LNPEP, PCNX1, TFAM, MAPKBP1, OSBPL6, DPY19L3, ICE1,
ATP12A, SWAP70, TMEM132D, RMND5B, SLC17A8, CABLES1, PRPF40A, STRN4, SMARCC2, CDC42BPA, ETV1, TAPT1, ACTR10, PDCL3, RNF103, PRDM5, CD40LG, TERF1, RBM33, PHF8, SLC25A32, ZNF106, TBX15, TMEM108, IRF2BPL,
UCP3, CAPZA1, ANP32E, ASF1A, TMEM167A, ZNF839, DAZ3, BMP2K, ANO6, GTF3C2, KIAA0408, HOXA1, HSPE1-MOB4, HNRNPU, EXPH5, NR2C2, IGF1, DPP9, CFL2, DAZ4, RGPD4, IGSF11, CDK13, DAZ2, ZNF451,
INSM1, AHR, SETD1A, SMARCA5, SVIP, STYX, JCAD, LRP8, RWDD4, GAS1, ARHGAP29, DDX42, SYDE2, FAXC, GREB1, ATP2C1, NKAIN1, PHC1, TMEM168, SOX4, KCNA4, PLXND1, SHANK3, SNAP25, NECTIN1,
RCC1, SLC26A2, RNF24, PAPPA2, ABHD15, ZFP36L2, SOCS3, FAM13B, PUM2, CAND1, SKI, GALNT13, NRARP, HLTF, SETX, TEAD3, RGP1, NEGR1, RRAGD, GAN, ANKRD13C, CALM1, UBXN7, RBM7, BRWD3,
RWDD2A, POFUT4, TMEM198, PBX1, TMEM216, DCUN1D1, HOXC12, ITFG1, KLF10, SLC16A12, TNS1, RGPD6, MISO1, TRAF3, TTBK2, MCHR2, C3orf70, ERO1B, SERINC5, SLC25A26, PLPPR5, DCAF5, TOR1AIP1, CPNE8, IPMK,
RGMB, ARL6, MAML2, MAP7, PIK3CA, PTEN, MARCHF7, ATF7IP, SHISAL1, ORC4, ZNF395, DNAJB4, PTPRG, LEPROTL1, RBM28, ICMT, GEMIN8, FAM171B, HPSE, GRWD1, TULP4, GPR161, GABRB1, DLL4, PAK2,
PANK3, TTLL7, DAPP1, ARHGAP24, SLK, NR4A3, KDM7A, PDCD4, RIC1, DNAJC19, EFNA4, ELAVL4, ABCG1, STRN3, TGIF2, HAS3, ZNF503, GNAL, ITGA9, NDFIP2, ANKRD62, KIF1A, DLC1, TSEN15, BRD7,
ATAD1, KCMF1, SLC6A8, EPN2, PRRC1, UBE2N, BCOR, IPO7, ADCY6, USP25, HERPUD2, PEAK1, IFNG, BOD1L1, PWWP3B, ELAVL3, ZNF704, SHOC2, TRIP4, DLX3, POGLUT3, NCOA2, PRRG4, LRIG1, BCL2L2,
CAV2, SPTLC2, ST8SIA2, DNAJC18, EDA2R, TAP1, ANKRD28, ZNF304, DYRK2, NFU1, MTUS2, GCC2, FBXO3, RBFOX2, LLPH, XPOT, HERC3, USP46, PDE10A, CREBZF, CDK12, SYT7, SLC25A53, RPAP3, CARM1,
ZC3H12C, MYRIP, CWC22, CASD1, SLIT2, ADIPOR2, HCN4, ENTPD1, FOXN2, MEMO1, TOR1B, CTDSPL2, SCARB2, RORC, ZNF516, CCNDBP1, BRPF3, RBM24, MED14, TTPA, CTH, GRID1, PAQR3, HRK, ACER2,
MPZL3, EXOC5, HIPK2, CDC73, LAMC1, CPEB3, SDC3, KCNK1, HNRNPA0, CDON, BHLHE41, PIP5K1C, ODF2L, TMEM106B, AZIN1, IRF9, ELK3, CRY2, ADAMTS1, SLC25A30, ISG20L2, DNAJB1, POLI, NPTX2, SRGAP1,
MAP9, GINM1, FOXO6, DDX5, CCNJ, GLIPR1, IAH1, JAK1, SIX2, PDS5B, HIPK1, MCOLN2, ZNF664, ABAT, LCOR, FBN1, FBXO38, SSH1, LRRC40, TMEM245, IRS1, BLTP3B, ZBTB7C, LBR, EIF4E,
PRSS12, FGF7, RAB43, CHST11, MFAP3L, GOLGA1, KCNB1, PSIP1, BECN1, WWC2, ATOSB, SNX29, B4GALT4, STK24, CRKL, UBE2E3, SLC30A4, PHIP, DBNL, GRIN2B, AMMECR1, SPPL2A, EHD4, IRF2BP1, POSTN,
FREM2, SLC5A3, SPIN1, ZNF770, DYNC1I2, KAT6B, FNIP1, ATP6V1C1, MBNL3, PKN3, CREBRF, ATF6, BAIAP2L1, VPS37A, KLHL3, AMER2, KDELR1, SOWAHC, CXADR, CLTC, VHL, SPHAR, PREX1, ARFRP1, CDC42BPG,
TRHDE, CLMB, MITF, MACROD2, SHCBP1, DESI2, SIRT7, SH3RF3, FSD2, FTSJ3, ARMC10, PALM2AKAP2, SH3KBP1, C21orf91, UHMK1, PAIP1, PCSK1, U2SURP, LRP1B, KRIT1, WASF2, CLIP4, APH1B, UGGT1, MOSPD1,
CDH1, IGDCC4, OGT, FAHD2A, TMEM39A, PI15, MAPK6, RAB11A, PPL, GPATCH2L, FBXL17, SHISA5, PARM1, RNF11, ATP8B2, CKAP5, GLIS2, LRRC8C, ZNF652, LDLRAD4, C2CD4C, SLC33A1, GOSR1, RAB27B, SENP5,
ELAVL2, LIN7C, FA2H, HELZ, MYO1E, WWC3, LRRC55, KIF2A, GRIK1-AS2, COX7B, NIPA1, RANBP2, LRMDA, SEC63, GARRE1, ARFGEF1, CALN1, ANKRD27, ZNF513, FAM162B, DGKH, BRWD1, GATA6, B3GALNT2, TSPAN14,
KICS2, CEPT1, NUDT4, SBF2, GABPA, RBBP8, SETD3, LIFR, IL6ST, PM20D2, HSPH1, PGR, NR1D2, PDIK1L, MRPS23, YOD1, JAM3, LPCAT1, UBE2J1, CIT, SWSAP1, LIX1L, EIF2S1, RDH10, PHF3,
ICAM5, RHOC, MACF1, SLC12A5, SETD1B, AGPAT5, LHX1, TOGARAM2, ACTR3, VASN, WDR37, GAS7, PRNP, NPAS4, TMEM33, ANGPTL1, PLD5, CORO1C, PAK4, CAST, ANKRD13D, XTBD1, LIN7A, PRICKLE1, PAG1,
RNF152, VEGFC, ZCCHC14, EDEM1, SLC6A1, TRPM3, ESF1, SLC35E1, ZBTB7A, ONECUT2, POU3F1, KRCC1, ZDHHC20, SCN1A, IRF1, TMEM248, WDR12, AFF4, IL1A, GRAMD1C, RASEF, LUC7L, SMCHD1, SPOCK2, NPFFR1,
SAP30L, ZDHHC21, YY1, MAPK14, LIMS1, PTAR1, ENAH, MID1, APPBP2, F3, PIK3C3, CMTM6, TAF13, PDS5A, UGDH, ROR1, CALCR, PCSK6, HIF1A, AGO1, MICAL2, ZNF618, CYP20A1, CHMP7, MAFG,
N4BP2, CRTC3, CABP7, FGR, CWC25, UBR3, OTUD4, KRT5, BDH1, HIVEP2, HMGB1, RERE, ZNRF2, ZNF75D, HECW2, NPAT, UBE2W, DIAPH2, FGF2, TRPM7, VGLL3, PPP1R12B, FAT3, RAB21, GPR75,
SORT1, RPRD1A, AKT3, AGPAT2, SESN3, C3orf38, DENND2C, SOWAHB, HMGN2, CPD, ELOC, SMTNL2, MAPK8IP2, FBXL4, SGIP1, ONECUT3, LRRC59, MAFF, MET, SLC43A2, MFHAS1, ALX4, VCAN, ARL4A, MED17,
FBRSL1, C2CD5, STX7, DNMT3A, RRN3, YPEL2, AP1AR, EMSY, CHUK, RAB11B, MPPED2, DNAJC11, PLAT, CGGBP1, ARHGEF40, DEK, CNNM2, SKP1, JAKMIP2, UBALD2, OSTM1, KIF13A, GREM2, SYT6, METTL16,
OCLN, ADAMTS16, UNC5C, ZC3H12B, TAFA1, SPCS3, AFF3, STK35, PKNOX2, TLCD5, SAMD15, ZBTB21, SLITRK2, KCNS3, CLSTN2, G3BP1, ATF1, PDCL, RB1CC1, RNF115, SERTAD2, SEMA4D, SLC30A7, CDC42SE2, SMARCAD1,
GFPT2, PRRG1, NFYA, IGF2BP3, KDM6B, PLAGL2, MON2, CLCN5, KIT, KPNA4, CHL1, DAZ1, TRANK1, SMOC1, TGDS, AP3M1, THAP2, RAD23A, ZBTB37, PRPF40B, ATP13A3, ERI1, SREBF1, PLEKHA7, GINS2,
HS3ST3B1, FGFR4, PRKAR2B, THOC1, MATCAP2, ZNF654, MAML1, TUSC1, GLUL, USP38, STX6, CSMD3, CISD3, PURB, GTPBP1, ZBED4, ITGA6, ARHGEF26, KCNJ6, IDH2, ACVR1C, QSER1, GDI2, DMD, PMAIP1,
SLC30A10, CAPN7, TSC1, SBNO1, CAMSAP2, KLHL9, FRAS1, ARID1B, KCNAB1, ZBTB10, MYF5, PPTC7, ARMC8, ANKRD12, HSPA4L, URB1, LGR5, WNT2B, ST6GALNAC3, SLC24A2, DSC3, EDEM3, MYO1C, TNKS2, NUP88,
COPS2, BRD1, NFAT5, NUDT11, OTP, FAM227A, ZFYVE26, FZD3, OGFRL1, MOB4, LHFPL3, INO80, CNOT12, STX16, SMS, E2F7, VPS4A, ACOX1, ESCO1, LRIG2, SLC35E2B, GNA13, FTO, CTSS, PDHB,
PCSK5, CREBBP, FRS2, CCND2, REV3L, BICDL1, NKRF, ANO2, TRERF1, SHC3, SNX11, TRAPPC8, DUSP19, PLCD1, SERINC3, FGF12, TIGD2, VEZT, EFNA2, GPR137B, NPTX1, AK3, SLC35E2A, OSM, VMP1,
SULF2, STAT5B, FUT8, PRKCA, SMLR1, ARHGAP19-SLIT1, YIPF6, GRM5, NUCKS1, ZNF740, NFE2L1, DAAM2, ROCK1, FAR1, MLF1, C1QTNF3, SMIM14, COX17, ISY1-RAB43, CAMK2A, MSRB3, ATP2B4, HNRNPA3, SLC6A6, TNFRSF6B,
CLDN23, DCAF12, RHOBTB1, PUM1, DDN, PSD3, ZNF518B, CRNKL1, VIRMA, BCLAF3, NCK2, TTC28, RPS6KA3, AS3MT, CYLD, DBF4, AC104841.2, ERN1, GOPC, WDR43, EIF5B, DR1, CEP57L1, FRMD6, SCMH1,
HEATR3, CDK5R1, RBPMS, FBXL16, RCN2, S1PR1, DLGAP2, POPDC1, SETD9, AP4E1, CEP85, HYCC1, ANKRD40, CHIC1, TEAD1, SCAI, PKNOX1, SMC3, MED12L, EVI2B, SEPTIN7, TMEM64, LUZP2, RGS17, LRP12,
BNIP2, SNAP29, TMEM170B, XRN1, TMEM201, STRN, AFG1L, RTN4RL1, TRIOBP, ACIN1, RAB11FIP2, TLK1, DGKD, USP13, ID3, AGO3, TMOD1, AGPS, RASGRP3, PALM3, TSC22D2, PRKG1, NFYB, TIMM22, MIDEAS,
BAZ2A, DRP2, NKX3-2, PLXNC1, RNF150, NSG2, CEACAM1, NFATC2, EIF5A2, GPRC5B, BRSK2, FLRT2, DUSP2, NCAPD3, ONECUT1, CASZ1, DNAJC27, GULP1, VPS54, F2RL1, EXOSC3, PYGO1, ALAS1, PIK3C2A, RPS6KA4,
SZRD1, IFFO2, NHLH2, REV1, ABCA1, VWDE, SFT2D3, B3GAT1, ARAP3, SRI, ARL5B, PDE3A, HOXB5, RP2, ZBTB43, ABCD2, SOCS4, SESTD1, KMT2D, MIA3, PIK3CB, MCC, DCX, MYO10, CFAP69,
NPNT, NCK1, ALCAM, TASOR2, DNAAF10, CEP57, TBC1D8B, IQGAP2, PLD1, ALDH1A3, ANKFY1, CASK, RUNX1T1, NDUFB9, TSPAN3, RORB, EVI5, TBC1D15, ZNF10, GPD2, EN2, SLC25A16, TNIK, ARL4C, BLCAP,
RNF126, DIPK1A, PDGFRA, ZNF829, HACD2, NFKB1, NSUN3, WNT3, TCP11L2, TMEM67, CNTNAP1, ETV6, SEPHS1, CERCAM, SAMD4A, MAT2A, ADAM17, ZNF831, RFFL, RLIM, METTL9, BCL10, MXI1, FAM117B, KCTD15,
AGFG1, USP1, NRG2, SGTB, RIPOR2, TMEM130, SREK1IP1, WDR17, SLC67A2, SULT1B1, BRAP, ANKIB1, TBC1D9, NPBWR1, SNTB1, EIF3A, ZNF777, SMAD2, FBXO30, NHLH1, SFT2D2, PHLDA1, BEGAIN, SSBP2, PROX1,
FEM1C, RNF217, HERPUD1, NOTCH1, HS3ST3A1, CHIC2, DNAJC2, ADPGK, SRSF6, DSCAM, MAGI3, KLF3, NET1, DPP3, CD69, VPS37C, THBS1, THRA, ABHD13, PRKAR2A, DHX40, ASB7, NDNF, ZBTB16, NOTCH3,
CLK4, SUPT3H, C1orf52, HDLBP, HOXA10, NUP58, JAZF1, LMBRD2, XPO4, ANKH, BTAF1, CNTNAP2, AVPR1A, FNIP2, STIM2, PCYT1B, SMC5, EMP1, ZNF384, ADARB1, LZIC, DOT1L, UBN2, PRDM16, RSF1,
PTPN5, ESYT2, MYNN, FAM131B, UBE2V2, TM9SF2, DLD, TMEM240, RERG, BMPR1A, ATP1B1, TM9SF3, BBX, EMP2, NMD3, TANC2, KLHDC3, FBLN7, ST6GALNAC5, SLC20A2, RNF182, SHISA6, MB21D2, SYNCRIP, POLR1F,
MTMR9, STIL, KCNQ3, SLC7A14, IDE, EIF1AX, AP3B1, RPS6KA6, USP28, SLC30A6, YTHDF3, DIXDC1, HS2ST1, FKBP7, PRPF38B, ZBTB20, NEXMIF, ESYT3, BPNT2, DESI1, HMGN5, FBXL3, ZMYM3, FRRS1L, HNRNPH3,
KANSL1, FHL2, ERLIN2, TMEM237, DAZL, RAPSN, LDB2, NBEAL1, ADGRB3, ANKRD45, PIP4P2, LRRC8B, ZSWIM5, TNR, NFAM1, LRIG3, KCNJ16, XRCC5, LMX1A, C6orf132, TMTC3, HNF4G, POU3F3, SNX9, SERBP1,
SDC2, ATP11A, BDP1, SNTB2, MATN3, G2E3, FAM168B, MYO9A, SLIT1, MSH2, NECAB1, USP18, MYLK
